# prolactin-releasing peptide receptor binding

Organism: Macaca mulatta
Source: Gene Ontology annotations
Aspect: molecular function
Evidence codes: IBA biological aspect of ancestor

Binding to a prolactin-releasing peptide receptor.

Genes annotated directly (1):
- PRLH (prolactin releasing hormone): enables, IBA

Identifier: GO:0031861
Parent terms: is a neuropeptide receptor binding
